Severe intellectual disability-progressive postnatal microcephaly-midline stereotypic hand movements syndrome
Homo sapiens, Orphanet rare diseases and associated genes

A rare, genetic, syndromic intellectual disability characterized by severe intellectual disability, non-inherited, progressive, post-natal microcephaly, hypotonia, hyperkinesia, absence of speech, strabismus, and midline stereotypic hand movements (e.g. hand washing/rubbing). Additional features include developmental delay, seizures and behavioral disturbances, such as self injury and unexplained crying episodes.

Identifier: ORPHA:397933
Parent terms: is a Monogenic disease with epilepsy; is a Rare syndromic intellectual disability without multiple congenital anomalies/dysmorphic syndrome

Associated genes (1):
- IQSEC2 (IQ motif and Sec7 domain ArfGEF 2): disease-causing germline mutation(s) (loss of function), PMID:23674175
